# positive regulation of receptor binding

Organism: Homo sapiens
Source: miEAA, miRPathDB GO Biological process mature

microRNAs (3):
- hsa-miR-210-3p
- hsa-miR-206
- hsa-miR-132-3p
